Organism: Rattus norvegicus
Source: Rat Genome Database disease ontology annotations
Evidence codes: ISO sequence orthology

Genes annotated directly (3):
- Akr1c1 (aldo-keto reductase family 1, member C1): ISO from CTD PMID:25304492
- Akr1c2 (aldo-keto reductase family 1, member C2): ISO from CTD PMID:25304492
- Akr1c3 (aldo-keto reductase family 1, member C3): ISO from CTD PMID:25304492

Disease: Neoplasms, Hormone-Dependent
Certain tumors that 1, arise in organs that are normally dependent on specific hormones and 2, are stimulated or caused to regress by manipulation of the endocrine environment.
Identifier: DOID:9008046
Synonyms: Hormone-Dependent Neoplasm
Parent terms: is a disease of cellular proliferation
